# PMC8262322-jciinsight-6-147535-s231.xlsx-Table S12-Supplementary Table S12 Official Name And Function Of The Differentially Expresssed Genes Associated With Cytokine-Mediated Signaling Pathway Y Yes YES1

Organism: Homo sapiens
Source: Enrichr library Rummagene kinases
Set type: gene sets mined from supplementary tables of open-access papers
Resource: https://rummagene.com/

Genes (150):
- ADAR (adenosine deaminase RNA specific)
- AIM2 (absent in melanoma 2)
- BCL2 (BCL2 apoptosis regulator)
- BGN (biglycan)
- BIRC2 (baculoviral IAP repeat containing 2)
- BIRC3 (baculoviral IAP repeat containing 3)
- BST2 (bone marrow stromal cell antigen 2)
- BTK (Bruton tyrosine kinase)
- CASP1 (caspase 1)
- CBL (Cbl proto-oncogene)
- CCL18 (C-C motif chemokine ligand 18)
- CCL2 (C-C motif chemokine ligand 2)
- CCL22 (C-C motif chemokine ligand 22)
- CCL3 (C-C motif chemokine ligand 3)
- CCL3L1 (C-C motif chemokine ligand 3 like 1)
- CCL3L3 (C-C motif chemokine ligand 3 like 3)
- CCL4 (C-C motif chemokine ligand 4)
- CCL4L1 (C-C motif chemokine ligand 4 like 1)
- CCL4L2 (C-C motif chemokine ligand 4 like 2)
- CCL5 (C-C motif chemokine ligand 5)
- CCL8 (C-C motif chemokine ligand 8)
- CCND1 (cyclin D1)
- CCR1 (C-C motif chemokine receptor 1)
- CCR2 (C-C motif chemokine receptor 2)
- CCR5 (C-C motif chemokine receptor 5)
- CD300LF (CD300 molecule like family member f)
- CD36 (CD36 molecule (CD36 blood group))
- CD4 (CD4 molecule)
- CD40LG (CD40 ligand)
- CD80 (CD80 molecule)
- CD86 (CD86 molecule)
- CEACAM1 (CEA cell adhesion molecule 1)
- CEACAM5 (CEA cell adhesion molecule 5)
- CEACAM6 (CEA cell adhesion molecule 6)
- CEACAM7 (CEA cell adhesion molecule 7)
- CIITA (class II major histocompatibility complex transactivator)
- CNTF (ciliary neurotrophic factor)
- CSF1 (colony stimulating factor 1)
- CSF1R (colony stimulating factor 1 receptor)
- CSF2RA (colony stimulating factor 2 receptor subunit alpha)
- CSF2RB (colony stimulating factor 2 receptor subunit beta)
- CXCL10 (C-X-C motif chemokine ligand 10)
- CXCL11 (C-X-C motif chemokine ligand 11)
- CXCL12 (C-X-C motif chemokine ligand 12)
- CXCL13 (C-X-C motif chemokine ligand 13)
- CXCL5 (C-X-C motif chemokine ligand 5)
- CXCL6 (C-X-C motif chemokine ligand 6)
- CXCL9 (C-X-C motif chemokine ligand 9)
- CXCR1 (C-X-C motif chemokine receptor 1)
- CXCR2 (C-X-C motif chemokine receptor 2)
- DUOX2 (dual oxidase 2)
- F13A1 (coagulation factor XIII A chain)
- FASLG (Fas ligand)
- FCGR1A (Fc gamma receptor Ia)
- FCGR1BP (Fc gamma receptor Ib, pseudogene)
- FLRT2 (fibronectin leucine rich transmembrane protein 2)
- FYN (FYN proto-oncogene, Src family tyrosine kinase)
- GBP1 (guanylate binding protein 1)
- GBP2 (guanylate binding protein 2)
- GBP3 (guanylate binding protein 3)
- HGF (hepatocyte growth factor)
- IFI30 (IFI30 lysosomal thiol reductase)
- IFI35 (interferon induced protein 35)
- IFIT1 (interferon induced protein with tetratricopeptide repeats 1)
- IFIT1B (interferon induced protein with tetratricopeptide repeats 1B)
- IFIT2 (interferon induced protein with tetratricopeptide repeats 2)
- IFIT3 (interferon induced protein with tetratricopeptide repeats 3)
- IFITM1 (interferon induced transmembrane protein 1)
- IFITM2 (interferon induced transmembrane protein 2)
- IFITM3 (interferon induced transmembrane protein 3)
- IL10RA (interleukin 10 receptor subunit alpha)
- IL12RB1 (interleukin 12 receptor subunit beta 1)
- IL12RB2 (interleukin 12 receptor subunit beta 2)
- IL15RA (interleukin 15 receptor subunit alpha)
- IL18BP (interleukin 18 binding protein)
- IL18RAP (interleukin 18 receptor accessory protein)
- IL1B (interleukin 1 beta)
- IL1RAP (interleukin 1 receptor accessory protein)
- IL1RN (interleukin 1 receptor antagonist)
- IL20RB (interleukin 20 receptor subunit beta)
- IL21R (interleukin 21 receptor)
- IL2RA (interleukin 2 receptor subunit alpha)
- IL2RB (interleukin 2 receptor subunit beta)
- IL2RG (interleukin 2 receptor subunit gamma)
- IL7R (interleukin 7 receptor)
- INPP5D (inositol polyphosphate-5-phosphatase D)
- IRAK2 (interleukin 1 receptor associated kinase 2)
- IRAK3 (interleukin 1 receptor associated kinase 3)
- IRF4 (interferon regulatory factor 4)
- IRF7 (interferon regulatory factor 7)
- IRF8 (interferon regulatory factor 8)
- ISG15 (ISG15 ubiquitin like modifier)
- ISG20 (interferon stimulated exonuclease gene 20)
- ITGAM (integrin subunit alpha M)
- ITGAX (integrin subunit alpha X)
- JAK2 (Janus kinase 2)
- JAK3 (Janus kinase 3)
- LCP1 (lymphocyte cytosolic protein 1)
- LEPR (leptin receptor)
- LMNB1 (lamin B1)
- LRRK2 (leucine rich repeat kinase 2)
- MAP2K6 (mitogen-activated protein kinase kinase 6)
- MSN (moesin)
- MTAP (methylthioadenosine phosphorylase)
- MX1 (MX dynamin like GTPase 1)
- MX2 (MX dynamin like GTPase 2)
- NANOG (Nanog homeobox)
- NANOGP1 (Nanog homeobox pseudogene 1)
- NANOGP8 (Nanog homeobox retrogene P8)
- NR4A3 (nuclear receptor subfamily 4 group A member 3)
- OAS1 (2'-5'-oligoadenylate synthetase 1)
- OAS2 (2'-5'-oligoadenylate synthetase 2)
- OAS3 (2'-5'-oligoadenylate synthetase 3)
- OASL (2'-5'-oligoadenylate synthetase like)
- OPRD1 (opioid receptor delta 1)
- OPRM1 (opioid receptor mu 1)
- PLVAP (plasmalemma vesicle associated protein)
- PML (PML nuclear body scaffold)
- POU2F1 (POU class 2 homeobox 1)
- PSG1 (pregnancy specific beta-1-glycoprotein 1)
- PSG3 (pregnancy specific beta-1-glycoprotein 3)
- PSG4 (pregnancy specific beta-1-glycoprotein 4)
- PSG6 (pregnancy specific beta-1-glycoprotein 6)
- PSG7 (pregnancy specific beta-1-glycoprotein 7)
- PSG8 (pregnancy specific beta-1-glycoprotein 8)
- PSG9 (pregnancy specific beta-1-glycoprotein 9)
- PSMB9 (proteasome 20S subunit beta 9)
- RNASEL (ribonuclease L)
- RSAD2 (radical S-adenosyl methionine domain containing 2)
- SOCS1 (suppressor of cytokine signaling 1)
- SOCS2 (suppressor of cytokine signaling 2)
- SOD2 (superoxide dismutase 2)
- ST18 (ST18 C2H2C-type zinc finger transcription factor)
- STAT1 (signal transducer and activator of transcription 1)
- STAT2 (signal transducer and activator of transcription 2)
- STAT4 (signal transducer and activator of transcription 4)
- TANK (TRAF family member associated NFKB activator)
- TEC (tec protein tyrosine kinase)
- TNFRSF9 (TNF receptor superfamily member 9)
- TNFSF13B (TNF superfamily member 13b)
- TNFSF14 (TNF superfamily member 14)
- TNFSF15 (TNF superfamily member 15)
- TNFSF8 (TNF superfamily member 8)
- TRIM21 (tripartite motif containing 21)
- TRIM25 (tripartite motif containing 25)
- TRIM31 (tripartite motif containing 31)
- TRIM34 (tripartite motif containing 34)
- TRIM38 (tripartite motif containing 38)
- XAF1 (XIAP associated factor 1)
- ZEB1 (zinc finger E-box binding homeobox 1)

Study: PMC8262322
